Pathway: piroxicam pharmacodynamics pathway
Species: Homo sapiens
Database: Rat Genome Database Pathway Ontology annotations
Description: The pathway of piroxicam-target interaction and of the biochemical or physiological responses to drug. The drug is a non-selective cyclooxygenase (COX) inhibitor. Genetic variations can cause differences in the response of the organism to the drug.
Identifier: PW:0001867
Parent terms: is a piroxicam drug pathway
Evidence codes: EXP inferred from experiment

Genes annotated directly: EXP from SMPDB (29):
AKR1C3, ALOX12, ALOX12B, ALOX15, ALOX15B, ALOX5, CBR1, CYP2B6, CYP2C8, CYP2E1, CYP2J2, CYP2U1, CYP4A11, CYP4F2, CYP4F3, CYP4F8, EPHX2, GGT1, GPX1, LTA4H, LTC4S, PLA2G4B, PRXL2B, PTGDS, PTGES,
PTGIS, PTGS1, PTGS2, TBXAS1
